Disease: pancreatic mucinous cystadenoma
Species: Homo sapiens
Database: Alliance of Genome Resources disease annotations
Identifier: DOID:7235
Synonyms: pancreatic mucinous cystic neoplasm
Parent terms: is a pancreatic cystadenoma
Evidence codes: IAGP association of genotype and phenotype

Associated genes (1):
- KRAS (KRas proto-oncogene, GTPase): implicated, IAGP PMID:28570009
